microRNA set: Vitamin B12 Disorders
Species: Homo sapiens
Database: miEAA, miRPathDB WikiPathways mature

microRNAs (7):
hsa-miR-5590-5p hsa-miR-4776-3p hsa-miR-4715-3p hsa-miR-19b-1-5p hsa-miR-19a-5p hsa-miR-3064-3p hsa-miR-19b-2-5p
